# SPI1 (Spi-1 proto-oncogene) (part 13 of 15)

Organism: Homo sapiens
Source: GTRD 20.06
Method: at least one ChIP-seq meta-cluster of the factor in the promoter, -1000 to +100 bp from the transcription start site

Bound genes, continued:
QTGAL, QTMAN, QTMAN-AS1, QTRT1, QTRT1P1, QTRT2, R3HCC1, R3HCC1L, R3HDM1, R3HDM2, R3HDM2-DT, R3HDM4, R3HDML-AS1, RAB10, RAB11A, RAB11AP1, RAB11B, RAB11B-AS1, RAB11FIP1, RAB11FIP2, RAB11FIP3, RAB11FIP4, RAB11FIP5, RAB12, RAB13,
RAB14, RAB15, RAB17, RAB17-DT, RAB18, RAB19, RAB1A, RAB1B, RAB20, RAB21, RAB22A, RAB23, RAB24, RAB25, RAB26, RAB27A, RAB27B, RAB28, RAB29, RAB2A, RAB2B, RAB30, RAB30-DT, RAB31, RAB32,
RAB33A, RAB33B, RAB33B-AS1, RAB34, RAB35, RAB35-AS1, RAB36, RAB37, RAB38, RAB39A, RAB39B, RAB3A, RAB3B, RAB3C, RAB3D, RAB3GAP1, RAB3GAP2, RAB3IL1, RAB3IP, RAB3IP-DT, RAB40B, RAB40C, RAB42, RAB43, RAB44,
RAB4A, RAB4A-AS1, RAB4B, RAB5A, RAB5B, RAB5C, RAB5IF, RAB6A, RAB6B, RAB6C, RAB6C-AS1, RAB7A, RAB7B, RAB8A, RAB8B, RAB9A, RAB9B, RABAC1, RABEP1, RABEP2, RABEPK, RABGAP1, RABGAP1L, RABGAP1L-AS1, RABGAP1L-DT,
RABGEF1, RABGEF1P2, RABGGTA, RABGGTB, RABIF, RABL2A, RABL2B, RABL3, RABL6, RAC1, RAC2, RAC3, RACGAP1, RACK1, RACK1P1, RACK1P2, RAD1, RAD17, RAD17P1, RAD18, RAD21, RAD21-AS1, RAD21L1, RAD23A, RAD23B,
RAD23BP1, RAD23BP3, RAD50, RAD51, RAD51-AS1, RAD51AP1, RAD51AP2, RAD51B, RAD51C, RAD51D, RAD52, RAD54B, RAD54L, RAD54L2, RAD54L2P1, RAD9A, RAD9B, RADIL, RADX, RAE1, RAET1E, RAET1E-AS1, RAET1G, RAET1K, RAET1L,
RAF1, RAG1, RAG2, RAI1, RAI1-AS1, RAI14, RAI2, RALA, RALB, RALBP1, RALGAPA1, RALGAPA2, RALGAPB, RALGDS, RALGPS1, RALGPS2, RALY, RALYL, RAMAC, RAMACL, RAMP1, RAMP2, RAMP2-AS1, RAN, RANBP1,
RANBP10, RANBP17, RANBP2, RANBP3, RANBP3-DT, RANBP3L, RANBP6, RANBP9, RANGAP1, RANGRF, RAP1A, RAP1B, RAP1GAP, RAP1GAP2, RAP1GAP2-AS1, RAP1GDS1, RAP2A, RAP2B, RAP2C, RAP2C-AS1, RAPGEF1, RAPGEF2, RAPGEF3, RAPGEF4, RAPGEF4-AS1,
RAPGEF5, RAPGEF6, RAPGEFL1, RAPH1, RAPSN, RARA, RARA-AS1, RARB, RARG, RARRES1, RARRES2, RARS1, RARS2, RASA1, RASA2, RASA2-IT1, RASA3, RASA4, RASAL1, RASAL2, RASAL2-AS1, RASAL3, RASD1, RASGEF1A, RASGEF1B,
RASGEF1C, RASGRF1, RASGRF2, RASGRP1, RASGRP2, RASGRP3, RASGRP4, RASIP1, RASL10A, RASL10B, RASL11A, RASL11B, RASSF1, RASSF1-AS1, RASSF10, RASSF2, RASSF3, RASSF3-AS1, RASSF4, RASSF5, RASSF6, RASSF7, RASSF8, RASSF8-AS1, RAVER1,
RAVER2, RAX, RB1, RB1-DT, RB1CC1, RBAK, RBAK-RBAKDN, RBAKDN, RBBP4, RBBP5, RBBP6, RBBP7, RBBP8, RBBP8-AS1, RBBP9, RBCK1, RBFA, RBFADN, RBFOX1, RBFOX2, RBFOX3, RBIS, RBISP4, RBISP6, RBKS,
RBL1, RBL2, RBM10, RBM11, RBM11P1, RBM12, RBM12B, RBM12B-AS1, RBM12B-DT, RBM14, RBM14-RBM4, RBM15, RBM15-AS1, RBM15B, RBM17, RBM18, RBM19, RBM20, RBM22, RBM22P1, RBM22P4, RBM23, RBM24, RBM25, RBM26,
RBM26-AS1, RBM27, RBM27-POU4F3, RBM28, RBM3, RBM33, RBM33-DT, RBM34, RBM38, RBM39, RBM4, RBM41, RBM42, RBM43, RBM44, RBM45, RBM47, RBM48, RBM4B, RBM5, RBM5-AS1, RBM6, RBM7, RBM8A, RBMS1,
RBMS2, RBMS3, RBMS3-AS3, RBMX, RBMX2, RBMXL1, RBMY2MP, RBMY2QP, RBP1, RBP2, RBP4, RBP5, RBP7, RBPJ, RBPJL, RBPMS, RBPMS-AS1, RBPMS2, RBSN, RBX1, RC3H1, RC3H1-DT, RC3H2, RCAN1, RCAN2,
RCAN2-DT, RCAN3, RCBTB1, RCBTB2, RCC1, RCC1L, RCC2, RCC2-AS1, RCC2P4, RCCD1, RCE1, RCHY1, RCL1, RCN1, RCN2, RCN3, RCOR1, RCOR2, RCOR3, RCSD1, RCVRN, RD3, RDH10, RDH10-AS1, RDH11,
RDH12, RDH13, RDH14, RDH16, RDH5, RDH8, RDM1, RDM1P5, RDUR, RDX, REC8, RECK, RECQL, RECQL4, RECQL5, REELD1, REEP1, REEP2, REEP3, REEP4, REEP5, REEP6, REG1A, REG1B, REG3G,
REG4, REL, REL-DT, RELA, RELB, RELCH, RELL1, RELL2, RELN, RELT, REM1, REM2, REN, RENBP, REP15, REPIN1, REPS1, REPS2, RER1, RERE, RERG, RERGL, RESF1, RESP18, REST,
RET, RETN, RETNLB, RETREG1, RETREG1-AS1, RETREG2, RETREG3, RETSAT, REV1, REV3L, REX1BD, REXO1, REXO2, REXO4, REXO5, RF02164, RFC1, RFC2, RFC3, RFC3P1, RFC4, RFC5, RFESD, RFFL, RFK,
RFKP3, RFNG, RFPL2, RFPL3, RFPL3S, RFPL4AP1, RFPL4AP3, RFPL4B, RFT1, RFTN1, RFTN2, RFWD3, RFX1, RFX2, RFX2-AS1, RFX3, RFX4, RFX5, RFX5-AS1, RFX6, RFX7, RFX8, RFXANK, RFXAP, RGCC,
RGL1, RGL2, RGL3, RGL4, RGMA, RGMB, RGMB-AS1, RGN, RGP1, RGPD8, RGR, RGS1, RGS10, RGS11, RGS12, RGS13, RGS14, RGS16, RGS17, RGS18, RGS19, RGS2, RGS20, RGS21, RGS22,
RGS3, RGS4, RGS5, RGS5-AS1, RGS6, RGS7, RGS7BP, RGS8, RGS9, RGS9BP, RGSL1, RHAG, RHBDD1, RHBDD2, RHBDD3, RHBDF1, RHBDF2, RHBDL1, RHBDL3, RHBG, RHCE, RHCG, RHD, RHEB, RHEBL1,
RHEX, RHNO1, RHOA, RHOB, RHOBTB1, RHOBTB2, RHOBTB2-AS1, RHOBTB3, RHOC, RHOD, RHOF, RHOG, RHOH, RHOJ, RHOQ, RHOQ-AS1, RHOT1, RHOT1P1, RHOT2, RHOU, RHOV, RHOXF1-AS1, RHOXF1P2, RHPN1, RHPN1-AS1,
RHPN2, RIBC1, RIBC2, RIC1, RIC3, RIC3-DT, RIC8A, RIC8B, RICTOR, RIDA, RIDAP1, RIDAP2, RIF1, RIGI, RIIAD1, RILP, RILPL1, RILPL2, RIMBP2, RIMKLA, RIMKLB, RIMOC1, RIMS1, RIMS2, RIMS3,
RIN1, RIN2, RIN3, RING1, RINL, RINT1, RIOK1, RIOK2, RIOK3, RIOK3P1, RIOX1, RIOX2, RIPK1, RIPK2, RIPK3, RIPK4, RIPOR1, RIPOR2, RIPOR3, RIPOR3-AS1, RIPPLY2, RIT1, RIT2, RITA1, RLBP1,
RLF, RLIG1, RLIM, RLIMP1, RMC1, RMDN1, RMDN2, RMDN3, RMI1, RMI2, RMND1, RMND5A, RMND5B, RMP24, RMP24P1, RMP64, RMRP, RMST, RN7SK, RN7SKP1, RN7SKP10, RN7SKP106, RN7SKP107, RN7SKP109, RN7SKP11,
RN7SKP110, RN7SKP111, RN7SKP114, RN7SKP116, RN7SKP117, RN7SKP119, RN7SKP12, RN7SKP122, RN7SKP123, RN7SKP125, RN7SKP127, RN7SKP129, RN7SKP134, RN7SKP135, RN7SKP136, RN7SKP14, RN7SKP143, RN7SKP144, RN7SKP145, RN7SKP15, RN7SKP151, RN7SKP152, RN7SKP155, RN7SKP157, RN7SKP160,
RN7SKP161, RN7SKP164, RN7SKP167, RN7SKP168, RN7SKP169, RN7SKP172, RN7SKP175, RN7SKP178, RN7SKP18, RN7SKP185, RN7SKP186, RN7SKP187, RN7SKP19, RN7SKP190, RN7SKP192, RN7SKP193, RN7SKP196, RN7SKP197, RN7SKP199, RN7SKP204, RN7SKP206, RN7SKP209, RN7SKP21, RN7SKP210, RN7SKP212,
RN7SKP216, RN7SKP218, RN7SKP219, RN7SKP223, RN7SKP225, RN7SKP226, RN7SKP23, RN7SKP232, RN7SKP235, RN7SKP238, RN7SKP239, RN7SKP24, RN7SKP241, RN7SKP242, RN7SKP244, RN7SKP247, RN7SKP248, RN7SKP250, RN7SKP252, RN7SKP256, RN7SKP258, RN7SKP26, RN7SKP260, RN7SKP266, RN7SKP273,
RN7SKP276, RN7SKP277, RN7SKP281, RN7SKP287, RN7SKP288, RN7SKP289, RN7SKP29, RN7SKP292, RN7SKP297, RN7SKP298, RN7SKP299, RN7SKP30, RN7SKP34, RN7SKP35, RN7SKP38, RN7SKP43, RN7SKP46, RN7SKP5, RN7SKP50, RN7SKP51, RN7SKP52, RN7SKP53, RN7SKP56, RN7SKP57, RN7SKP58,
RN7SKP6, RN7SKP62, RN7SKP66, RN7SKP70, RN7SKP72, RN7SKP73, RN7SKP76, RN7SKP83, RN7SKP85, RN7SKP89, RN7SKP9, RN7SKP94, RN7SKP96, RN7SKP98, RN7SKP99, RN7SL1, RN7SL105P, RN7SL111P, RN7SL116P, RN7SL126P, RN7SL127P, RN7SL12P, RN7SL132P, RN7SL134P, RN7SL135P,
RN7SL140P, RN7SL141P, RN7SL143P, RN7SL145P, RN7SL152P, RN7SL153P, RN7SL15P, RN7SL160P, RN7SL165P, RN7SL166P, RN7SL168P, RN7SL16P, RN7SL170P, RN7SL172P, RN7SL173P, RN7SL176P, RN7SL177P, RN7SL181P, RN7SL187P, RN7SL189P, RN7SL197P, RN7SL2, RN7SL205P, RN7SL209P, RN7SL20P,
RN7SL210P, RN7SL211P, RN7SL213P, RN7SL218P, RN7SL229P, RN7SL22P, RN7SL230P, RN7SL233P, RN7SL237P, RN7SL241P, RN7SL242P, RN7SL244P, RN7SL246P, RN7SL250P, RN7SL251P, RN7SL254P, RN7SL258P, RN7SL259P, RN7SL260P, RN7SL261P, RN7SL263P, RN7SL266P, RN7SL273P, RN7SL274P, RN7SL275P,
RN7SL278P, RN7SL280P, RN7SL284P, RN7SL285P, RN7SL28P, RN7SL293P, RN7SL296P, RN7SL297P, RN7SL299P, RN7SL3, RN7SL300P, RN7SL304P, RN7SL306P, RN7SL309P, RN7SL30P, RN7SL311P, RN7SL313P, RN7SL319P, RN7SL321P, RN7SL326P, RN7SL328P, RN7SL329P, RN7SL32P, RN7SL330P, RN7SL333P,
RN7SL334P, RN7SL336P, RN7SL337P, RN7SL338P, RN7SL33P, RN7SL341P, RN7SL346P, RN7SL353P, RN7SL357P, RN7SL359P, RN7SL35P, RN7SL362P, RN7SL363P, RN7SL366P, RN7SL36P, RN7SL370P, RN7SL371P, RN7SL378P, RN7SL380P, RN7SL382P, RN7SL383P, RN7SL384P, RN7SL385P, RN7SL38P, RN7SL391P,
RN7SL393P, RN7SL394P, RN7SL399P, RN7SL39P, RN7SL405P, RN7SL408P, RN7SL411P, RN7SL414P, RN7SL415P, RN7SL418P, RN7SL419P, RN7SL41P, RN7SL420P, RN7SL429P, RN7SL42P, RN7SL430P, RN7SL434P, RN7SL43P, RN7SL440P, RN7SL443P, RN7SL444P, RN7SL446P, RN7SL44P, RN7SL451P, RN7SL454P,
RN7SL455P, RN7SL456P, RN7SL459P, RN7SL45P, RN7SL464P, RN7SL465P, RN7SL466P, RN7SL468P, RN7SL471P, RN7SL472P, RN7SL473P, RN7SL478P, RN7SL47P, RN7SL481P, RN7SL482P, RN7SL484P, RN7SL493P, RN7SL494P, RN7SL496P, RN7SL49P, RN7SL502P, RN7SL508P, RN7SL50P, RN7SL516P, RN7SL517P,
RN7SL519P, RN7SL51P, RN7SL521P, RN7SL524P, RN7SL525P, RN7SL52P, RN7SL530P, RN7SL531P, RN7SL535P, RN7SL538P, RN7SL542P, RN7SL546P, RN7SL549P, RN7SL552P, RN7SL555P, RN7SL557P, RN7SL55P, RN7SL561P, RN7SL566P, RN7SL567P, RN7SL568P, RN7SL569P, RN7SL575P, RN7SL580P, RN7SL582P,
RN7SL585P, RN7SL586P, RN7SL587P, RN7SL58P, RN7SL592P, RN7SL596P, RN7SL597P, RN7SL598P, RN7SL602P, RN7SL606P, RN7SL608P, RN7SL60P, RN7SL612P, RN7SL615P, RN7SL619P, RN7SL621P, RN7SL633P, RN7SL635P, RN7SL63P, RN7SL645P, RN7SL646P, RN7SL649P, RN7SL653P, RN7SL654P, RN7SL655P,
RN7SL657P, RN7SL65P, RN7SL663P, RN7SL665P, RN7SL666P, RN7SL668P, RN7SL66P, RN7SL670P, RN7SL672P, RN7SL684P, RN7SL688P, RN7SL68P, RN7SL690P, RN7SL691P, RN7SL692P, RN7SL697P, RN7SL698P, RN7SL69P, RN7SL700P, RN7SL704P, RN7SL705P, RN7SL706P, RN7SL715P, RN7SL718P, RN7SL720P,
RN7SL724P, RN7SL728P, RN7SL72P, RN7SL732P, RN7SL736P, RN7SL737P, RN7SL73P, RN7SL741P, RN7SL743P, RN7SL749P, RN7SL756P, RN7SL75P, RN7SL761P, RN7SL764P, RN7SL766P, RN7SL769P, RN7SL76P, RN7SL771P, RN7SL774P, RN7SL778P, RN7SL782P, RN7SL784P, RN7SL786P, RN7SL788P, RN7SL789P,
RN7SL78P, RN7SL791P, RN7SL798P, RN7SL800P, RN7SL801P, RN7SL808P, RN7SL811P, RN7SL813P, RN7SL814P, RN7SL815P, RN7SL817P, RN7SL81P, RN7SL820P, RN7SL822P, RN7SL827P, RN7SL832P, RN7SL833P, RN7SL834P, RN7SL836P, RN7SL838P, RN7SL841P, RN7SL842P, RN7SL846P, RN7SL847P, RN7SL850P,
RN7SL862P, RN7SL863P, RN7SL864P, RN7SL868P, RN7SL88P, RN7SL89P, RN7SL93P, RN7SL96P, RN7SL97P, RNA5-8SP4, RNA5-8SP7, RNA5S12, RNA5S17, RNA5SP101, RNA5SP103, RNA5SP104, RNA5SP105, RNA5SP107, RNA5SP109, RNA5SP110, RNA5SP111, RNA5SP112, RNA5SP114, RNA5SP115, RNA5SP116,
RNA5SP118, RNA5SP122, RNA5SP123, RNA5SP124, RNA5SP126, RNA5SP130, RNA5SP131, RNA5SP132, RNA5SP136, RNA5SP137, RNA5SP138, RNA5SP139, RNA5SP140, RNA5SP142, RNA5SP144, RNA5SP145, RNA5SP146, RNA5SP147, RNA5SP148, RNA5SP151, RNA5SP154, RNA5SP155, RNA5SP156, RNA5SP158, RNA5SP159,
RNA5SP162, RNA5SP164, RNA5SP168, RNA5SP169, RNA5SP170, RNA5SP174, RNA5SP175, RNA5SP179, RNA5SP181, RNA5SP182, RNA5SP184, RNA5SP185, RNA5SP189, RNA5SP19, RNA5SP193, RNA5SP195, RNA5SP198, RNA5SP20, RNA5SP201, RNA5SP202, RNA5SP204, RNA5SP205, RNA5SP206, RNA5SP207, RNA5SP208,
RNA5SP21, RNA5SP210, RNA5SP211, RNA5SP212, RNA5SP215, RNA5SP216, RNA5SP217, RNA5SP218, RNA5SP22, RNA5SP221, RNA5SP222, RNA5SP227, RNA5SP230, RNA5SP234, RNA5SP236, RNA5SP237, RNA5SP238, RNA5SP240, RNA5SP242, RNA5SP243, RNA5SP245, RNA5SP252, RNA5SP257, RNA5SP259, RNA5SP260,
RNA5SP261, RNA5SP262, RNA5SP264, RNA5SP266, RNA5SP27, RNA5SP273, RNA5SP275, RNA5SP276, RNA5SP279, RNA5SP28, RNA5SP282, RNA5SP283, RNA5SP286, RNA5SP287, RNA5SP289, RNA5SP29, RNA5SP290, RNA5SP295, RNA5SP296, RNA5SP297, RNA5SP298, RNA5SP302, RNA5SP304, RNA5SP305, RNA5SP307,
RNA5SP308, RNA5SP31, RNA5SP318, RNA5SP321, RNA5SP323, RNA5SP324, RNA5SP325, RNA5SP327, RNA5SP328, RNA5SP33, RNA5SP331, RNA5SP332, RNA5SP333, RNA5SP334, RNA5SP335, RNA5SP34, RNA5SP340, RNA5SP344, RNA5SP345, RNA5SP346, RNA5SP349, RNA5SP352, RNA5SP353, RNA5SP354, RNA5SP358,
RNA5SP362, RNA5SP363, RNA5SP365, RNA5SP366, RNA5SP368, RNA5SP37, RNA5SP371, RNA5SP375, RNA5SP377, RNA5SP378, RNA5SP379, RNA5SP380, RNA5SP382, RNA5SP383, RNA5SP387, RNA5SP388, RNA5SP39, RNA5SP390, RNA5SP392, RNA5SP394, RNA5SP397, RNA5SP40, RNA5SP400, RNA5SP402, RNA5SP404,
RNA5SP41, RNA5SP410, RNA5SP411, RNA5SP412, RNA5SP413, RNA5SP419, RNA5SP42, RNA5SP420, RNA5SP421, RNA5SP423, RNA5SP426, RNA5SP429, RNA5SP430, RNA5SP431, RNA5SP434, RNA5SP435, RNA5SP436, RNA5SP439, RNA5SP44, RNA5SP440, RNA5SP441, RNA5SP442, RNA5SP443, RNA5SP444, RNA5SP448,
RNA5SP45, RNA5SP451, RNA5SP452, RNA5SP455, RNA5SP456, RNA5SP458, RNA5SP459, RNA5SP460, RNA5SP463, RNA5SP464, RNA5SP470, RNA5SP471, RNA5SP474, RNA5SP477, RNA5SP478, RNA5SP481, RNA5SP482, RNA5SP483, RNA5SP485, RNA5SP488, RNA5SP491, RNA5SP492, RNA5SP493, RNA5SP505, RNA5SP506,
RNA5SP511, RNA5SP513, RNA5SP515, RNA5SP52, RNA5SP527, RNA5SP53, RNA5SP531, RNA5SP535, RNA5SP55, RNA5SP60, RNA5SP63, RNA5SP64, RNA5SP66, RNA5SP67, RNA5SP70, RNA5SP72, RNA5SP74, RNA5SP75, RNA5SP76, RNA5SP78, RNA5SP85, RNA5SP86, RNA5SP90, RNA5SP93, RNA5SP94,
RNA5SP95, RNA5SP96, RNASE1, RNASE10, RNASE11, RNASE11-AS1, RNASE12, RNASE13, RNASE2, RNASE4, RNASE6, RNASE7, RNASE8, RNASE9, RNASEH1, RNASEH1-DT, RNASEH1P2, RNASEH2A, RNASEH2B, RNASEH2C, RNASEK, RNASEK-C17orf49, RNASEL, RNASET2, RND1,
RND2, RND3, RNF10, RNF103, RNF103-CHMP3, RNF11, RNF111, RNF113A, RNF114, RNF115, RNF121, RNF122, RNF123, RNF125, RNF126, RNF128, RNF13, RNF130, RNF135, RNF138, RNF138P2, RNF139, RNF139-DT, RNF14, RNF141,
RNF144A, RNF144B, RNF145, RNF146, RNF148, RNF149, RNF14P2, RNF150, RNF152, RNF157, RNF157-AS1, RNF166, RNF167, RNF168, RNF169, RNF17, RNF170, RNF175, RNF180, RNF181, RNF182, RNF183, RNF185, RNF186, RNF186-AS1,
RNF187, RNF19A, RNF19B, RNF2, RNF20, RNF207, RNF212, RNF212-DT, RNF212B, RNF213, RNF213-AS1, RNF214, RNF215, RNF216, RNF216-IT1, RNF216P1, RNF217, RNF217-AS1, RNF220, RNF222, RNF223, RNF225, RNF227, RNF24, RNF25,
RNF26, RNF31, RNF32, RNF32-DT, RNF34, RNF38, RNF39, RNF4, RNF40, RNF41, RNF43, RNF44, RNF5, RNF6, RNF7, RNF8, RNFT1, RNFT1-DT, RNFT2, RNGTT, RNGTTP1, RNH1, RNLS, RNMT, RNPC3,
RNPC3-DT, RNPC3P1, RNPEP, RNPEPL1, RNPS1, RNU1-1, RNU1-100P, RNU1-101P, RNU1-103P, RNU1-104P, RNU1-108P, RNU1-109P, RNU1-119P, RNU1-124P, RNU1-130P, RNU1-133P, RNU1-146P, RNU1-150P, RNU1-151P, RNU1-18P, RNU1-19P, RNU1-2, RNU1-21P, RNU1-22P, RNU1-23P,
RNU1-24P, RNU1-30P, RNU1-32P, RNU1-33P, RNU1-34P, RNU1-36P, RNU1-38P, RNU1-43P, RNU1-44P, RNU1-46P, RNU1-49P, RNU1-52P, RNU1-62P, RNU1-63P, RNU1-64P, RNU1-67P, RNU1-70P, RNU1-74P, RNU1-75P, RNU1-76P, RNU1-77P, RNU1-78P, RNU1-80P, RNU1-82P, RNU1-84P,
RNU1-8P, RNU1-93P, RNU1-96P, RNU105B, RNU105C, RNU11, RNU11-2P, RNU11-6P, RNU12, RNU2-10P, RNU2-12P, RNU2-17P, RNU2-2, RNU2-23P, RNU2-25P, RNU2-28P, RNU2-32P, RNU2-33P, RNU2-34P, RNU2-35P, RNU2-37P, RNU2-3P, RNU2-40P, RNU2-43P, RNU2-45P,
RNU2-46P, RNU2-48P, RNU2-4P, RNU2-52P, RNU2-54P, RNU2-55P, RNU2-58P, RNU2-5P, RNU2-60P, RNU2-63P, RNU2-64P, RNU2-65P, RNU2-6P, RNU2-70P, RNU2-7P, RNU2-8P, RNU4-1, RNU4-10P, RNU4-12P, RNU4-13P, RNU4-14P, RNU4-15P, RNU4-17P, RNU4-2, RNU4-20P,
RNU4-22P, RNU4-23P, RNU4-25P, RNU4-26P, RNU4-29P, RNU4-31P, RNU4-38P, RNU4-40P, RNU4-41P, RNU4-43P, RNU4-47P, RNU4-49P, RNU4-50P, RNU4-51P, RNU4-57P, RNU4-59P, RNU4-63P, RNU4-65P, RNU4-68P, RNU4-69P, RNU4-71P, RNU4-74P, RNU4-78P, RNU4-82P, RNU4-83P,
RNU4-85P, RNU4-86P, RNU4-88P, RNU4-89P, RNU4-92P, RNU4-9P, RNU4ATAC, RNU4ATAC12P, RNU4ATAC15P, RNU4ATAC16P, RNU4ATAC17P, RNU4ATAC18P, RNU4ATAC2P, RNU4ATAC6P, RNU4ATAC8P, RNU4ATAC9P, RNU5A-1, RNU5A-2P, RNU5A-5P, RNU5A-6P, RNU5A-8P, RNU5B-1, RNU5B-4P, RNU5D-1, RNU5E-1,
RNU5E-4P, RNU5E-6P, RNU5E-7P, RNU5E-9P, RNU5F-1, RNU5F-3P, RNU5F-4P, RNU5F-7P, RNU6-1, RNU6-1005P, RNU6-1008P, RNU6-1009P, RNU6-1010P, RNU6-1012P, RNU6-1013P, RNU6-1014P, RNU6-1016P, RNU6-1017P, RNU6-1018P, RNU6-1020P, RNU6-1025P, RNU6-1026P, RNU6-1027P, RNU6-1029P, RNU6-1031P,
RNU6-1032P, RNU6-1034P, RNU6-1039P, RNU6-1041P, RNU6-1045P, RNU6-1046P, RNU6-1053P, RNU6-1055P, RNU6-1059P, RNU6-1061P, RNU6-1062P, RNU6-1065P, RNU6-1069P, RNU6-1073P, RNU6-107P, RNU6-1081P, RNU6-1083P, RNU6-1084P, RNU6-1086P, RNU6-1089P, RNU6-108P, RNU6-1095P, RNU6-1096P, RNU6-1098P, RNU6-10P,
RNU6-1103P, RNU6-1105P, RNU6-1106P, RNU6-110P, RNU6-1110P, RNU6-1112P, RNU6-1113P, RNU6-1115P, RNU6-1120P, RNU6-1122P, RNU6-1126P, RNU6-1127P, RNU6-1128P, RNU6-1129P, RNU6-112P, RNU6-1137P, RNU6-1138P, RNU6-113P, RNU6-1141P, RNU6-1143P, RNU6-1144P, RNU6-1149P, RNU6-114P, RNU6-1150P, RNU6-1151P,
RNU6-1154P, RNU6-1157P, RNU6-1158P, RNU6-1160P, RNU6-1164P, RNU6-1165P, RNU6-1167P, RNU6-116P, RNU6-1175P, RNU6-1177P, RNU6-117P, RNU6-1181P, RNU6-1183P, RNU6-1187P, RNU6-1188P, RNU6-118P, RNU6-1190P, RNU6-1194P, RNU6-1195P, RNU6-1196P, RNU6-11P, RNU6-1200P, RNU6-1203P, RNU6-1204P, RNU6-1205P,
RNU6-1209P, RNU6-1215P, RNU6-1216P, RNU6-1218P, RNU6-1223P, RNU6-1227P, RNU6-1228P, RNU6-122P, RNU6-1231P, RNU6-1232P, RNU6-1237P, RNU6-1243P, RNU6-1244P, RNU6-1247P, RNU6-1248P, RNU6-1250P, RNU6-1251P, RNU6-1252P, RNU6-1254P, RNU6-1256P, RNU6-1257P, RNU6-1258P, RNU6-1260P, RNU6-1262P, RNU6-1265P,
RNU6-1275P, RNU6-1276P, RNU6-1277P, RNU6-1278P, RNU6-1279P, RNU6-1283P, RNU6-1285P, RNU6-1286P, RNU6-1289P, RNU6-1290P, RNU6-1294P, RNU6-1300P, RNU6-1301P, RNU6-1304P, RNU6-1306P, RNU6-1307P, RNU6-1309P, RNU6-130P, RNU6-1311P, RNU6-1313P, RNU6-1314P, RNU6-1318P, RNU6-1324P, RNU6-1326P, RNU6-1331P,
RNU6-1336P, RNU6-1337P, RNU6-1338P, RNU6-1339P, RNU6-135P, RNU6-136P, RNU6-142P, RNU6-143P, RNU6-144P, RNU6-145P, RNU6-148P, RNU6-151P, RNU6-153P, RNU6-155P, RNU6-159P, RNU6-160P, RNU6-161P, RNU6-163P, RNU6-167P, RNU6-169P, RNU6-170P, RNU6-172P, RNU6-173P, RNU6-174P, RNU6-176P,
RNU6-183P, RNU6-188P, RNU6-190P, RNU6-194P, RNU6-195P, RNU6-196P, RNU6-197P, RNU6-198P, RNU6-199P, RNU6-19P, RNU6-2, RNU6-200P, RNU6-201P, RNU6-202P, RNU6-203P, RNU6-204P, RNU6-212P, RNU6-214P, RNU6-215P, RNU6-217P, RNU6-219P, RNU6-21P, RNU6-220P, RNU6-221P, RNU6-222P,
RNU6-223P, RNU6-229P, RNU6-230P, RNU6-233P, RNU6-236P, RNU6-238P, RNU6-23P, RNU6-244P, RNU6-246P, RNU6-24P, RNU6-250P, RNU6-253P, RNU6-257P, RNU6-25P, RNU6-269P, RNU6-270P, RNU6-277P, RNU6-278P, RNU6-281P, RNU6-282P, RNU6-284P, RNU6-285P, RNU6-287P, RNU6-288P, RNU6-28P,
RNU6-295P, RNU6-299P, RNU6-29P, RNU6-302P, RNU6-304P, RNU6-308P, RNU6-311P, RNU6-312P, RNU6-313P, RNU6-314P, RNU6-315P, RNU6-316P, RNU6-317P, RNU6-318P, RNU6-319P, RNU6-321P, RNU6-322P, RNU6-323P, RNU6-327P, RNU6-328P, RNU6-329P, RNU6-333P, RNU6-334P, RNU6-335P, RNU6-337P,
RNU6-338P, RNU6-339P, RNU6-341P, RNU6-346P, RNU6-347P, RNU6-348P, RNU6-351P, RNU6-352P, RNU6-353P, RNU6-359P, RNU6-35P, RNU6-360P, RNU6-361P, RNU6-362P, RNU6-363P, RNU6-364P, RNU6-366P, RNU6-367P, RNU6-369P, RNU6-370P, RNU6-371P, RNU6-373P, RNU6-374P, RNU6-377P, RNU6-378P,
RNU6-380P, RNU6-384P, RNU6-387P, RNU6-388P, RNU6-38P, RNU6-395P, RNU6-397P, RNU6-398P, RNU6-39P, RNU6-400P, RNU6-402P, RNU6-403P, RNU6-406P, RNU6-409P, RNU6-413P, RNU6-414P, RNU6-416P, RNU6-418P, RNU6-425P, RNU6-428P, RNU6-429P, RNU6-430P, RNU6-431P, RNU6-432P, RNU6-433P,
RNU6-436P, RNU6-437P, RNU6-439P, RNU6-441P, RNU6-442P, RNU6-444P, RNU6-445P, RNU6-446P, RNU6-448P, RNU6-44P, RNU6-450P, RNU6-451P, RNU6-452P, RNU6-457P, RNU6-463P, RNU6-464P, RNU6-466P, RNU6-469P, RNU6-470P, RNU6-474P, RNU6-477P, RNU6-479P, RNU6-480P, RNU6-481P, RNU6-482P,
RNU6-484P, RNU6-485P, RNU6-486P, RNU6-48P, RNU6-490P, RNU6-491P, RNU6-494P, RNU6-495P, RNU6-502P, RNU6-503P, RNU6-506P, RNU6-507P, RNU6-508P, RNU6-511P, RNU6-513P, RNU6-514P, RNU6-520P, RNU6-521P, RNU6-522P, RNU6-525P, RNU6-526P, RNU6-527P, RNU6-528P, RNU6-531P, RNU6-534P,
RNU6-535P, RNU6-539P, RNU6-53P, RNU6-540P, RNU6-545P, RNU6-547P, RNU6-548P, RNU6-551P, RNU6-553P, RNU6-557P, RNU6-559P, RNU6-55P, RNU6-560P, RNU6-561P, RNU6-563P, RNU6-564P, RNU6-565P, RNU6-56P, RNU6-571P, RNU6-575P, RNU6-577P, RNU6-580P, RNU6-581P, RNU6-584P, RNU6-593P,
RNU6-596P, RNU6-597P, RNU6-598P, RNU6-600P, RNU6-604P, RNU6-605P, RNU6-606P, RNU6-609P, RNU6-60P, RNU6-612P, RNU6-615P, RNU6-626P, RNU6-627P, RNU6-628P, RNU6-632P, RNU6-633P, RNU6-638P, RNU6-643P, RNU6-644P, RNU6-645P, RNU6-647P, RNU6-650P, RNU6-652P, RNU6-653P, RNU6-657P,
RNU6-658P, RNU6-659P, RNU6-65P, RNU6-661P, RNU6-662P, RNU6-663P, RNU6-668P, RNU6-670P, RNU6-672P, RNU6-675P, RNU6-67P, RNU6-680P, RNU6-681P, RNU6-682P, RNU6-684P, RNU6-686P, RNU6-693P, RNU6-694P, RNU6-696P, RNU6-7, RNU6-700P, RNU6-701P, RNU6-702P, RNU6-704P, RNU6-709P,
RNU6-70P, RNU6-710P, RNU6-714P, RNU6-718P, RNU6-720P, RNU6-722P, RNU6-724P, RNU6-725P, RNU6-727P, RNU6-728P, RNU6-730P, RNU6-735P, RNU6-738P, RNU6-73P, RNU6-740P, RNU6-743P, RNU6-744P, RNU6-745P, RNU6-746P, RNU6-750P, RNU6-752P, RNU6-757P, RNU6-758P, RNU6-75P, RNU6-762P,
RNU6-763P, RNU6-764P, RNU6-765P, RNU6-768P, RNU6-769P, RNU6-770P, RNU6-774P, RNU6-775P, RNU6-777P, RNU6-780P, RNU6-781P, RNU6-784P, RNU6-786P, RNU6-787P, RNU6-789P, RNU6-792P, RNU6-793P, RNU6-794P, RNU6-795P, RNU6-796P, RNU6-797P, RNU6-799P, RNU6-8, RNU6-800P, RNU6-807P,
RNU6-813P, RNU6-815P, RNU6-820P, RNU6-821P, RNU6-822P, RNU6-826P, RNU6-837P, RNU6-83P, RNU6-841P, RNU6-842P, RNU6-844P, RNU6-849P, RNU6-84P, RNU6-853P, RNU6-855P, RNU6-856P, RNU6-85P, RNU6-861P, RNU6-863P, RNU6-864P, RNU6-874P, RNU6-875P, RNU6-878P, RNU6-879P, RNU6-880P,
RNU6-881P, RNU6-882P, RNU6-883P, RNU6-885P, RNU6-887P, RNU6-889P, RNU6-891P, RNU6-893P, RNU6-895P, RNU6-896P, RNU6-897P, RNU6-898P, RNU6-899P, RNU6-89P, RNU6-9, RNU6-902P, RNU6-906P, RNU6-907P, RNU6-910P, RNU6-911P, RNU6-912P, RNU6-913P, RNU6-914P, RNU6-915P, RNU6-919P,
RNU6-91P, RNU6-921P, RNU6-922P, RNU6-923P, RNU6-924P, RNU6-925P, RNU6-92P, RNU6-935P, RNU6-936P, RNU6-937P, RNU6-939P, RNU6-940P, RNU6-942P, RNU6-943P, RNU6-944P, RNU6-946P, RNU6-947P, RNU6-948P, RNU6-949P, RNU6-94P, RNU6-950P, RNU6-951P, RNU6-952P, RNU6-953P, RNU6-954P,
RNU6-956P, RNU6-960P, RNU6-966P, RNU6-968P, RNU6-970P, RNU6-975P, RNU6-97P, RNU6-982P, RNU6-983P, RNU6-990P, RNU6-992P, RNU6-995P, RNU6-998P, RNU6ATAC, RNU6ATAC12P, RNU6ATAC18P, RNU6ATAC20P, RNU6ATAC21P, RNU6ATAC22P, RNU6ATAC23P, RNU6ATAC24P, RNU6ATAC26P, RNU6ATAC2P, RNU6ATAC30P, RNU6ATAC31P,
RNU6ATAC32P, RNU6ATAC33P, RNU6ATAC34P, RNU6ATAC38P, RNU6ATAC39P, RNU6ATAC3P, RNU6ATAC42P, RNU6ATAC4P, RNU6ATAC5P, RNU6ATAC6P, RNU6ATAC9P, RNU7-1, RNU7-102P, RNU7-104P, RNU7-105P, RNU7-115P, RNU7-11P, RNU7-120P, RNU7-121P, RNU7-123P, RNU7-124P, RNU7-130P, RNU7-133P, RNU7-136P, RNU7-138P,
RNU7-13P, RNU7-141P, RNU7-143P, RNU7-147P, RNU7-148P, RNU7-14P, RNU7-151P, RNU7-153P, RNU7-154P, RNU7-155P, RNU7-160P, RNU7-164P, RNU7-167P, RNU7-169P, RNU7-171P, RNU7-174P, RNU7-179P, RNU7-181P, RNU7-183P, RNU7-186P, RNU7-18P, RNU7-193P, RNU7-194P, RNU7-195P, RNU7-196P,
RNU7-197P, RNU7-19P, RNU7-200P, RNU7-20P, RNU7-23P, RNU7-27P, RNU7-2P, RNU7-30P, RNU7-34P, RNU7-38P, RNU7-3P, RNU7-42P, RNU7-45P, RNU7-48P, RNU7-50P, RNU7-54P, RNU7-55P, RNU7-59P, RNU7-60P, RNU7-61P, RNU7-65P, RNU7-66P, RNU7-67P, RNU7-6P, RNU7-70P,
RNU7-71P, RNU7-74P, RNU7-75P, RNU7-79P, RNU7-7P, RNU7-80P, RNU7-81P, RNU7-84P, RNU7-87P, RNU7-88P, RNU7-8P, RNU7-90P, RNU7-95P, RNU7-96P, RNU7-97P, RNVU1-1, RNVU1-14, RNVU1-15, RNVU1-17, RNVU1-18, RNVU1-19, RNVU1-2, RNVU1-21, RNVU1-22, RNVU1-23,
RNVU1-26, RNVU1-27, RNVU1-28, RNVU1-2A, RNVU1-3, RNVU1-31, RNVU1-32, RNVU1-33, RNVU1-34, RNVU1-4, RNVU1-6, RNVU1-7, RNY1, RNY1P1, RNY1P10, RNY1P11, RNY1P13, RNY1P14, RNY1P15, RNY1P3, RNY1P4, RNY1P5, RNY1P6, RNY1P8, RNY1P9,
RNY3, RNY3P10, RNY3P11, RNY3P12, RNY3P14, RNY3P15, RNY3P3, RNY3P7, RNY3P9, RNY4, RNY4P10, RNY4P16, RNY4P17, RNY4P20, RNY4P27, RNY4P29, RNY4P30, RNY4P34, RNY4P37, RNY4P6, RO60, ROBO1, ROBO2, ROBO3, ROBO4,
ROCK1, ROCK1P1, ROCK2, ROGDI, ROM1, ROMO1, ROPN1B, ROPN1L, ROR1, ROR1-AS1, ROR2, RORA, RORA-AS1, RORB, RORC, ROS1, ROSSALIND, RP1, RP2, RP9, RP9P, RPA1, RPA2, RPA3, RPAIN,
RPAP1, RPAP2, RPAP3, RPE, RPE65, RPEP1, RPEP2, RPF1, RPF2, RPGR, RPGRIP1, RPGRIP1L, RPH3A, RPH3AL, RPH3AL-AS1, RPIA, RPL10, RPL10A, RPL10AP11, RPL10AP12, RPL10AP4, RPL10AP6, RPL10AP9, RPL10L, RPL10P1,
RPL10P11, RPL10P12, RPL10P15, RPL10P17, RPL10P4, RPL10P5, RPL10P7, RPL10P9, RPL11, RPL11P2, RPL11P3, RPL11P4, RPL11P5, RPL12, RPL12P10, RPL12P23, RPL12P24, RPL12P3, RPL12P40, RPL12P45, RPL12P46, RPL12P6, RPL12P7, RPL13, RPL13A,
RPL13AP, RPL13AP11, RPL13AP13, RPL13AP16, RPL13AP19, RPL13AP20, RPL13AP22, RPL13AP26, RPL13AP27, RPL13AP6, RPL13P, RPL13P12, RPL13P14, RPL13P2, RPL13P4, RPL13P5, RPL13P8, RPL14, RPL14P6, RPL15, RPL15P11, RPL15P13, RPL15P17, RPL15P20, RPL15P4,
RPL15P9, RPL17, RPL17-C18orf32, RPL17P1, RPL17P11, RPL17P12, RPL17P13, RPL17P14, RPL17P15, RPL17P16, RPL17P19, RPL17P2, RPL17P22, RPL17P23, RPL17P26, RPL17P27, RPL17P28, RPL17P29, RPL17P3, RPL17P31, RPL17P33, RPL17P34, RPL17P35, RPL17P36, RPL17P38,
RPL17P4, RPL17P41, RPL17P43, RPL17P45, RPL17P5, RPL17P7, RPL17P8, RPL18, RPL18A, RPL18AP15, RPL18AP5, RPL18AP6, RPL18AP7, RPL18AP8, RPL18AP9, RPL18P1, RPL18P10, RPL18P11, RPL18P12, RPL18P4, RPL19, RPL19P1, RPL19P14, RPL19P17, RPL19P3,
RPL19P5, RPL21, RPL21P100, RPL21P102, RPL21P103, RPL21P106, RPL21P107, RPL21P109, RPL21P110, RPL21P112, RPL21P117, RPL21P119, RPL21P12, RPL21P122, RPL21P123, RPL21P124, RPL21P125, RPL21P126, RPL21P129, RPL21P13, RPL21P130, RPL21P137, RPL21P14, RPL21P17, RPL21P18,
RPL21P2, RPL21P20, RPL21P23, RPL21P25, RPL21P3, RPL21P31, RPL21P33, RPL21P36, RPL21P40, RPL21P49, RPL21P5, RPL21P50, RPL21P52, RPL21P53, RPL21P55, RPL21P57, RPL21P61, RPL21P64, RPL21P65, RPL21P67, RPL21P68, RPL21P7, RPL21P74, RPL21P78, RPL21P8,
RPL21P80, RPL21P86, RPL21P87, RPL21P89, RPL21P9, RPL21P90, RPL21P91, RPL21P96, RPL21P97, RPL21P98, RPL21P99, RPL22, RPL22L1, RPL22P16, RPL22P19, RPL22P2, RPL22P23, RPL22P7, RPL23, RPL23A, RPL23AP11, RPL23AP12, RPL23AP16, RPL23AP21, RPL23AP23,
RPL23AP26, RPL23AP27, RPL23AP29, RPL23AP36, RPL23AP37, RPL23AP39, RPL23AP40, RPL23AP41, RPL23AP43, RPL23AP5, RPL23AP50, RPL23AP51, RPL23AP52, RPL23AP57, RPL23AP6, RPL23AP61, RPL23AP62, RPL23AP65, RPL23AP7, RPL23AP70, RPL23AP71, RPL23AP74, RPL23AP76, RPL23AP78, RPL23AP79,
RPL23AP8, RPL23AP82, RPL23AP90, RPL23AP91, RPL23AP94, RPL23P10, RPL23P11, RPL23P2, RPL23P3, RPL23P8, RPL24, RPL24P2, RPL24P3, RPL24P6, RPL24P8, RPL26, RPL26L1, RPL26L1-AS1, RPL26P10, RPL26P11, RPL26P13, RPL26P16, RPL26P18, RPL26P2, RPL26P20,
RPL26P26, RPL26P27, RPL26P28, RPL26P29, RPL26P3, RPL26P33, RPL26P34, RPL26P35, RPL26P4, RPL26P5, RPL26P6, RPL26P8, RPL26P9, RPL27, RPL27A, RPL27AP2, RPL27AP3, RPL27AP5, RPL27AP6, RPL27P10, RPL27P2, RPL27P4, RPL27P5, RPL28, RPL28P2,
RPL29, RPL29P2, RPL29P34, RPL3, RPL30, RPL30P10, RPL30P12, RPL30P3, RPL30P6, RPL30P9, RPL31, RPL31P14, RPL31P15, RPL31P16, RPL31P18, RPL31P19, RPL31P20, RPL31P21, RPL31P22, RPL31P23, RPL31P24, RPL31P26, RPL31P27, RPL31P28, RPL31P29,
RPL31P30, RPL31P31, RPL31P33, RPL31P39, RPL31P42, RPL31P43, RPL31P46, RPL31P57, RPL31P58, RPL31P61, RPL31P63, RPL31P7, RPL31P8, RPL32, RPL32P13, RPL32P18, RPL32P19, RPL32P20, RPL32P22, RPL32P23, RPL32P24, RPL32P25, RPL32P26, RPL32P27, RPL32P3,
RPL32P30, RPL34, RPL34-DT, RPL34P1, RPL34P10, RPL34P13, RPL34P16, RPL34P18, RPL34P22, RPL34P24, RPL34P26, RPL34P28, RPL34P29, RPL34P3, RPL34P30, RPL34P31, RPL34P32, RPL34P35, RPL34P5, RPL34P6, RPL34P7, RPL34P8, RPL34P9, RPL35, RPL35A,
RPL35AP, RPL35AP10, RPL35AP12, RPL35AP14, RPL35AP17, RPL35AP29, RPL35AP3, RPL35AP30, RPL35AP4, RPL35P3, RPL35P6, RPL36, RPL36A, RPL36A-HNRNPH2, RPL36AL, RPL36AP1, RPL36AP11, RPL36AP14, RPL36AP17, RPL36AP18, RPL36AP20, RPL36AP26, RPL36AP29, RPL36AP32, RPL36AP34,
RPL36AP35, RPL36AP38, RPL36AP48, RPL36AP49, RPL36AP54, RPL36P11, RPL36P12, RPL36P17, RPL36P20, RPL36P6, RPL37, RPL37A, RPL37A-DT, RPL37AP2, RPL37AP3, RPL37AP4, RPL37AP6, RPL37P10, RPL37P13, RPL37P14, RPL37P15, RPL37P17, RPL37P18, RPL37P21, RPL37P5,
RPL37P6, RPL37P7, RPL38, RPL39, RPL39L, RPL3P1, RPL3P11, RPL3P4, RPL3P6, RPL3P8, RPL3P9, RPL4, RPL41, RPL4P3, RPL4P4, RPL4P6, RPL5, RPL5P10, RPL5P11, RPL5P16, RPL5P21, RPL5P22, RPL5P24, RPL5P25, RPL5P26,
RPL5P29, RPL5P30, RPL5P31, RPL5P32, RPL5P5, RPL5P9, RPL6, RPL6P1, RPL6P12, RPL6P19, RPL6P22, RPL6P23, RPL6P24, RPL6P25, RPL6P28, RPL6P3, RPL6P32, RPL6P6, RPL6P7, RPL7, RPL7A, RPL7AP10, RPL7AP12, RPL7AP17, RPL7AP19,
RPL7AP20, RPL7AP21, RPL7AP24, RPL7AP27, RPL7AP29, RPL7AP30, RPL7AP32, RPL7AP34, RPL7AP36, RPL7AP37, RPL7AP39, RPL7AP4, RPL7AP42, RPL7AP43, RPL7AP44, RPL7AP48, RPL7AP5, RPL7AP54, RPL7AP57, RPL7AP58, RPL7AP60, RPL7AP74, RPL7AP75, RPL7AP8, RPL7AP81
